Organism: Rattus norvegicus
Source: Gene Ontology annotations
Aspect: biological process
Evidence codes: ISO sequence orthology

Genes annotated directly (2):
- Gpc3 (glypican 3): acts upstream of or within, ISO
- Ptch1 (patched 1): acts upstream of or within, ISO

Further genes annotated to more specific terms (5):
Bmp7 Osr1 Pdgfb Pdgfrb Shh

GO term: cell proliferation involved in metanephros development
The multiplication or reproduction of cells, resulting in the expansion of the population in the metanephros.
Identifier: GO:0072203
Parent terms: is a cell proliferation involved in kidney development; part of metanephros development
Child terms with annotated genes: metanephric mesenchymal cell proliferation involved in metanephros development (2); metanephric glomerular mesangial cell proliferation involved in metanephros development (2); metanephric cap mesenchymal cell proliferation involved in metanephros development (1)
